Set: regulation of cell fate specification (GO:0042659)
Species: Caenorhabditis elegans
Database: WormEnrichr library GO Biological Process 2018
Set type: genes annotated to a Gene Ontology biological process

Genes (41):
- bre-5 (Beta-1,3-galactosyltransferase bre-5;Hexosyltransferase)
- lag-1 (Suppressor of hairless protein homolog)
- sma-9 (Transcription factor sma-9)
- lin-15A (Protein lin-15A)
- dpl-1 (Transcription factor dpl-1)
- mls-2 (Homeobox protein mls-2)
- mab-5 (Homeobox protein mab-5)
- lon-2 (LONg)
- let-765 (Protein strawberry notch homolog)
- lin-17 (Frizzled-4)
- cgt-3 (Ceramide glucosyltransferase 3)
- sma-4 (Dwarfin sma-4;MH2 domain-containing protein)
- dbl-1 (Protein dbl-1)
- tsp-14 (Tetraspanin-14)
- lin-3 (EGF-like domain-containing protein;Protein lin-3)
- unc-40 (Netrin receptor unc-40)
- pop-1 (Protein pop-1)
- lin-15B (Protein lin-15B)
- sma-3 (Dwarfin sma-3)
- oma-1 (CCCH-type zinc finger protein oma-1)
- lon-1 (Protein lon-1;SCP domain-containing protein)
- lip-1 (Dual specificity protein phosphatase lip-1)
- lin-26 (Transcription factor lin-26)
- mdt-29 (Mediator of RNA polymerase II transcription subunit 29)
- sma-10 (Leucine-rich repeats and immunoglobulin-like domains protein sma-10)
- npp-1 (Nucleoporin Nup54 alpha-helical domain-containing protein)
- sup-17 (Disintegrin and metalloproteinase domain-containing protein 10 homolog)
- wrm-1 (Armadillo repeat-containing protein wrm-1)
- sma-2 (Dwarfin sma-2;MH2 domain-containing protein)
- lin-12 (lin-12/Notch intracellular domain)
- pry-1 (Axin-like protein pry-1)
- let-60 (Ras protein let-60)
- lin-1 (ETS domain-containing protein)
- tsp-12 (Tetraspanin-12)
- bar-1 (Beta-catenin/armadillo-related protein 1)
- sop-2 (Polycomb protein sop-2;SAM domain-containing protein)
- hop-1 (Presenilin hop-1)
- sel-7 (Putative transcription factor sel-7)
- lin-39 (Homeobox protein lin-39)
- daf-4 (Cell surface receptor daf-4;Serine/threonine-protein kinase receptor;receptor protein serine/threonine kinase)
- tsp-21 (Tetraspanin-21)
